# ryanodine-sensitive calcium-release channel activity

Organism: Caenorhabditis elegans
Source: Gene Ontology annotations
Aspect: molecular function
Evidence codes: IBA biological aspect of ancestor; IEA electronic annotation

Enables transmembrane transfer of calcium ions from an intracellular store to the cytosol on induction by increased calcium concentration and is sensitive to the plant alkaloid ryanodine.

Genes annotated directly (1):
- unc-68 (Ryanodine receptor): enables, IEA; IBA

Identifier: GO:0005219
Parent terms: is a calcium-induced calcium release activity
